Organism: Mus musculus
Source: Gene Ontology annotations
Aspect: biological process
Evidence codes: ISO sequence orthology

Genes annotated directly (2):
- Nnt (nicotinamide nucleotide transhydrogenase): involved in, ISO
- Snca (synuclein, alpha): involved in, ISO

GO term: positive regulation of hydrogen peroxide catabolic process
Any process that activates or increases the frequency, rate or extent of hydrogen peroxide catabolic process.
Identifier: GO:1903285
Synonyms: positive regulation of H2O2 catabolic process; positive regulation of hydrogen peroxide breakdown; positive regulation of hydrogen peroxide catabolism; positive regulation of hydrogen peroxide degradation; up regulation of H2O2 catabolic process; up regulation of hydrogen peroxide breakdown
Parent terms: is a positive regulation of catabolic process; is a regulation of hydrogen peroxide catabolic process; is a positive regulation of reactive oxygen species metabolic process
Regulates: positively regulates hydrogen peroxide catabolic process
